Gene set: STK24
Species: Homo sapiens
Database: Harmonizome dataset Pathway Commons Protein-Protein Interactions
Description: serine/threonine kinase 24. This gene encodes a serine/threonine protein kinase that functions upstream of mitogen-activated protein kinase (MAPK) signaling. The encoded protein is cleaved into two chains by caspases; the N-terminal fragment (MST3/N) translocates to the nucleus and promotes programmed cells death. There is a pseudogene for this gene on chromosome X. Alternative splicing results in multiple transcript variants. [provided by RefSeq, Nov 2013] (NCBI Entrez Gene Database, 8428)
Link: http://www.ncbi.nlm.nih.gov/gene/8428
Set type: interacting protein
Association: protein-protein associations from low-throughput or high-throughput protein-protein interaction data
Measurement: association by data aggregation

Genes (569):
COPS5, THRAP3, HSP90AB1, DDX17, KIF11, MSH2, DNM1L, BRD2, RUVBL2, SCRIB, ANAPC2, HNRNPK, APC, MPP2, NRG1, VCL, MED16, SNW1, NELFB, PRPF8, CCT3, UBN1, TNPO1, FANCD2, CTNND1,
COPB1, CKAP5, FERMT1, MED12L, AURKB, EPB41L3, TBL1XR1, NUF2, CDC73, NIPBL, DDX42, MTA3, PRPF3, PLEC, RXRB, RNF32-DT, EIF4A2, BTAF1, CNOT12, RBM17, ANXA11, BUB3, PCBP1, MTA2, CSTF3,
SMARCB1, RBM39, ERAL1, CCT2, EIF4G2, GTF3C2, SART1, SNRPE, GAPDH, DNAJA1, NCAPH, TPX2, SMARCC2, CASP3, PPP2R1B, ZBTB7C, SF3B1, DNM2, APOD, RBM7, SYMPK, PUM1, PPFIA1, UBE2N, DDB1,
VPS33B, SF3B2, GNAS, TUBGCP4, TNFAIP2, RABGEF1, HUWE1, ETF1, ACTL6A, ORC2, SNX12, EIF2S3, PRSS2, RFC3, CTNNA1, DCTN2, INTS3, EWSR1, HLTF, EHD4, TAF5L, RCOR1, NPM1, DMAP1, NONO,
RPLP0, EFTUD2, GMPS, MAP2K4, SMARCA5, ALDH7A1, LENG9, CDKN2AIP, MCC, EDC4, TLN2, SEH1L, DYNC1H1, SMARCE1, ADNP, PROSER2, DDX39A, HNRNPH3, PPM1D, PSMC4, ASNS, LMNA, AHSA1, MELK, CNOT1,
ORC3, SNRNP200, ARFIP1, STK38L, RALY, SETX, SMC1A, CTTNBP2, UCHL5, CDK9, RIF1, LRWD1, FHOD1, LRRK2, PARVB, SF3A3, SIKE1, SRRM1, MARK2, HSPA8, PSMD12, DTYMK, DNAJA2, HBS1L, CCT7,
PKN2, SUGT1, HSPB1, PHGDH, U2SURP, COPB2, XPO1, HNF4A, LRRC1, UBA5, PTBP2, TIAL1, USP24, RPL13, CCT6A, SUMO2, RBBP5, PPP2CA, HNRNPC, ECT2, DDX19B, MYBBP1A, INTS1, EXOC7, SSUH2,
XPO5, SHROOM3, HSP90AA1, MAP7, PARVG, GTF3C5, HDAC2, DOCK8, CCNB1, STAT3, SMC2, RFC5, EIF3B, FEN1, CCT6B, EXOC4, CASP7, RPL24, SRP72, RNF130, HNRNPA2B1, CPSF7, SF3A1, PBK, ARCN1,
BAZ1A, MRE11, SIN3A, EIF3I, EEF1A1, OXSR1, PSMC6, CSE1L, SCAF8, CDC5L, CHD1L, GSDME, NAT10, EXOC2, KANSL1, AKAP8, COPA, PPP2CB, TUBB4B, EIF2B4, PARVA, RPL12, POLR3D, USP39, VPS51,
DSP, EPPK1, LAS1L, MATR3, SMARCAD1, TWF1, ZBTB24, UBC, RBBP7, ENAH, TUBG1, PSMD1, KIF4A, SCPEP1, SNRNP70, HELLS, G3BP2, PDIA4, MTREX, STRN3, CLASP1, RAVER1, GCN1, SREK1, ARHGEF1,
RBMX, PGAM5, MSN, DDX39B, GTF2I, ITPK1, TSG101, SLMAP, LMO7, HIRA, COPG2, GEMIN4, STAG2, GEMIN6, PSMC2, STRN, RPS13, DIDO1, WRNIP1, ANLN, ISOC1, CNOT3, RANGAP1, USP10, ARGLU1,
TAF15, KIF2C, INTS6, SUMO1, PRCC, HSP90B1, INTS8, HNRNPF, VAV2, DDX41, ELP1, FASN, DYNC1LI1, SNRPA, MAP2K7, PCBP2, CDC16, ROCK2, DRG1, CAPZA1, KIF21A, CHD8, CCT8, AP1B1, UPF2,
PRP4K, PRKDC, UBL4A, NBN, RPS6KB2, EIF5, SMARCC1, PSMC5, RFC2, TUBGCP2, TUBA4A, UMPS, STK25, VIM, VPS36, TRAF3IP3, MOB4, CASP8, EIF4A3, HNRNPU, DDX47, SRSF1, SEC24C, NUP155, IPO9,
SF3A2, TRAP1, PRCP, SMCHD1, DYNLL1, SNX2, COL4A5, MED12, SMN2, CDC20, EIF2D, YEATS4, TBCB, SMC3, BID, KDM1A, GULP1, CEP135, EPS8L2, NUDC, SF3B3, HSPA6, CHEK1, AFG2A, PRKACA,
KPNB1, RAD50, PSMD11, MAD1L1, CPSF2, PICALM, CUL1, MED4, LIMS1, SMARCD1, RUVBL1, TCP1, HIC2, IQGAP1, ANAPC7, MVP, BRD7, USO1, PLK1, FGFR1OP2, PLRG1, GATAD2A, CTTNBP2NL, SRSF7, DEPDC7,
TRRAP, GPS2, BRD8, DIAPH1, CNOT10, UBE2M, ACTR1A, HDAC1, PDLIM7, RFC4, KHDRBS1, SPTBN1, PDCD6IP, HSPA5, HDLBP, ZC3HC1, GOLGB1, PPP2R1A, RFX1, FMNL1, EXOSC10, RTCB, FKBP15, PAK4, NACC1,
ACTB, KIAA1671, TRUB1, PSMD13, SRSF4, NSUN5, SUPT16H, RACGAP1, TPR, HNRNPH1, MAGEE2, BRD4, ELAVL1, BUB1B, PPP1CA, EIF3G, YWHAE, STRN4, PTBP3, SPEN, RAD18, EIF5B, FABP5, TUBGCP3, TUBB,
IPO7, PRPF6, POLD1, RPL22, RPS6KA4, FUS, WDR33, FANCI, ERCC6L, NUDT21, BZW1, ZNF638, U2AF2, ILF2, THAP1, FAF1, TRIM28, CDC23, SYNCRIP, SPTAN1, NDC80, SCYL2, PSMD3, SRP54, NF1,
EXOC5, RPL31, SMC4, MSH6, TUBA1C, GTPBP1, YLPM1, KPNA2, CARD10, CLINT1, MDN1, MYH9, HIP1R, WDR18, NUP93, POLR1C, RNF17, NSF, STRIP1, MAT2B, SNRPD1, ANXA7, HSPD1, PELO, SNAPC4,
PNN, SRP68, POLR3E, GNB3, TMPO, ABCF1, NIBAN2, RBM45, CCT4, CCT5, TANC2, AHNAK, EHMT1, RABEP1, BCLAF1, LRRC40, HNRNPA3, BCAS2, SHC1, UBE2S, DOCK5, HNRNPM, RANBP2, TRIP13, UNC45A,
PFKP, SEC23A, IPO5, DYNC1LI2, KNL1, CTNNB1, DDX5, SUMO3, DDX3X, ERCC1, ANAPC1, TRMT1L, SENP3, PSMC3, NUP107, ETV6, BUB1, STRIP2, PFKM, NCOR1, XRN2, ELF2, U2AF1, ACTR2, JPH3,
EHD1, STAB1, ARHGEF2, CAPG, VPS33A, TRIM21, HSPA12A, UPF1, NFKB2, TMOD3, PRPF19, SNRPA1, CHERP, RBBP4, RBM4, SFPQ, PDCD10, PARP1, CPSF3, DDX19A, EIF4A1, TLN1, HAUS7, TARDBP, MACF1,
PSMC1, PSTPIP2, SEPTIN9, SNRNP40, CWC15, SNRPD3, ABCF3, ARID1A, COPG1, NCAPD2, MYO15B, DDX6, RFX5, SFI1, PSMD2, CDC27, PTBP1, PCNT, NEDD4
